Set: HP_DELAYED_EARLY_CHILDHOOD_SOCIAL_MILESTONE_DEVELOPMENT
Species: Homo sapiens
Database: MSigDB 2026.2.Hs, Human Phenotype Ontology
Description: Delayed early-childhood social milestone development. A failure to meet one or more age-related milestones of social behavior. [PMID:30521240]
Exact source: HP:0012434

Members (30):
- ABCC8 (ATP binding cassette subfamily C member 8)
- ALMS1 (ALMS1 centrosome and basal body associated protein)
- AMPD2 (adenosine monophosphate deaminase 2)
- APC2 (APC regulator of Wnt signaling pathway 2)
- CABP4 (calcium binding protein 4)
- CACNA1G (calcium voltage-gated channel subunit alpha1 G)
- CCNK (cyclin K)
- CDC40 (cell division cycle 40)
- CIT (citron rho-interacting serine/threonine kinase)
- COG6 (component of oligomeric golgi complex 6)
- CTNNA2 (catenin alpha 2)
- FOXP2 (forkhead box P2)
- INPP4A (inositol polyphosphate-4-phosphatase type I A)
- ITPR1 (inositol 1,4,5-trisphosphate receptor type 1)
- KCNJ13 (potassium inwardly rectifying channel subfamily J member 13)
- KDM6B (lysine demethylase 6B)
- LCA5 (lebercilin LCA5)
- LNPK (lunapark, ER junction formation factor)
- LRAT (lecithin retinol acyltransferase)
- NAV3 (neuron navigator 3)
- OTX2 (orthodenticle homeobox 2)
- PPIL1 (peptidylprolyl isomerase like 1)
- PRPH2 (peripherin 2)
- RNU2-2 (RNA, U2 small nuclear 2)
- RPE65 (retinoid isomerohydrolase RPE65)
- SNX14 (sorting nexin 14)
- SPATA7 (spermatogenesis associated 7)
- TMTC3 (transmembrane O-mannosyltransferase targeting cadherins 3)
- TUBB3 (tubulin beta 3 class III)
- WLS (Wnt ligand secretion mediator)
